Compound: PYRITHIONE ZINC
Species: Homo sapiens
Database: DGIdb

Targets (18):
- ALDH1A1 (aldehyde dehydrogenase 1 family member A1): DTC
- ALOX15 (arachidonate 15-lipoxygenase): DTC
- ALOX15B (arachidonate 15-lipoxygenase type B): DTC
- AR (androgen receptor): DTC
- EHMT2 (euchromatic histone lysine methyltransferase 2): DTC
- ESR1 (estrogen receptor 1): DTC
- GMNN (geminin DNA replication inhibitor): DTC
- HPGD (15-hydroxyprostaglandin dehydrogenase): DTC
- HSD17B10 (hydroxysteroid 17-beta dehydrogenase 10): DTC
- HTT (huntingtin): DTC
- KCNH2 (potassium voltage-gated channel subfamily H member 2): DTC
- KCNQ1 (potassium voltage-gated channel subfamily Q member 1): activator; GuideToPharmacology
- KCNQ2 (potassium voltage-gated channel subfamily Q member 2): activator; GuideToPharmacology
- KCNQ4 (potassium voltage-gated channel subfamily Q member 4): activator; GuideToPharmacology
- KCNQ5 (potassium voltage-gated channel subfamily Q member 5): activator; GuideToPharmacology
- RORC (RAR related orphan receptor C): DTC
- TP53 (tumor protein p53): DTC
- VDR (vitamin D receptor): DTC
